GO term: commissural neuron axon guidance
Species: Sus scrofa
Database: Gene Ontology annotations
Description: The process in which the migration of an axon growth cone of a commissural neuron is directed to its target in the brain in response to a combination of attractive and repulsive cues.
Identifier: GO:0071679
Synonyms: commissural neuron axon pathfinding
Parent terms: is a axon guidance
Aspect: biological process
Evidence codes: IBA biological aspect of ancestor; IEA electronic annotation

Genes annotated directly (1):
- SMO (smoothened, frizzled class receptor): involved in, IBA

Genes annotated directly: involved in, IEA (8):
- NELL2 (neural EGFL like 2)
- VEGFA (vascular endothelial growth factor A)
- EPHB2 (EPH receptor B2)
- NRP1 (neuropilin 1)
- GDNF (glial cell derived neurotrophic factor)
- NFIB (nuclear factor I B)
- ROBO3 (roundabout guidance receptor 3)
- ADAM17 (ADAM metallopeptidase domain 17)
